PMC5340150 F1
Homo sapiens, Enrichr library PFOCR Pathways 2023

Study: PMC5340150
Set type: genes read from a pathway figure of a published paper
Resource: https://pfocr.wikipathways.org/

Genes (10):
HMGB1, NLRP3, NOD2, TRAF6, TLR8, TLR7, MTOR, AIM2, ATG12, ATG16L1
